Compound: MANGOSTANIN
Species: Homo sapiens
Database: Probes & Drugs

Targets (7):
- FASN (fatty acid synthase): biochemical pActivity 4.39
- GAA (alpha glucosidase): biochemical pActivity 4.94
- MGAM (maltase-glucoamylase): biochemical pActivity 4.94
- MGAM2 (maltase-glucoamylase 2 (putative)): biochemical pActivity 4.94
- NEU1 (neuraminidase 1): biochemical pActivity 4.96
- PDE4D (phosphodiesterase 4D): inhibitor; biochemical pActivity 6.38; cellular pActivity 6.38
- SI (sucrase-isomaltase): biochemical pActivity 4.94
